Organism: Saccharomyces cerevisiae S288C
Source: Gene Ontology annotations
Aspect: biological process
Evidence codes: IBA biological aspect of ancestor; IMP mutant phenotype

Genes annotated directly (3):
- CST26 (putative acyltransferase): involved in, IMP PMID:19796168; IMP PMID:27462707; IBA
- MLG1 (putative acyltransferase): involved in, IBA
- MUM3 (Mum3p): involved in, IBA

GO term: phosphatidylinositol acyl-chain remodeling
Remodeling the acyl chains of phosphatidylinositol, through sequential deacylation and re-acylation reactions, to generate phosphatidylinositol containing different types of fatty acid acyl chains.
Identifier: GO:0036149
Synonyms: phosphatidylinositol acyl-chain remodelling
Parent terms: is a phosphatidylinositol metabolic process
